# mitotic spindle pole body

Organism: Candida tropicalis MYA-3404
Source: Gene Ontology annotations
Aspect: cellular component
Evidence codes: IEA electronic annotation

The microtubule organizing center that forms as part of the mitotic cell cycle; functionally homologous to the animal cell centrosome.

Genes annotated directly (1):
- TEM1 (Ras family GTPase): located in, IEA

Identifier: GO:0044732
Parent terms: is a spindle pole body
